# carbohydrate derivative binding (GO:0097367)

Organism: Homo sapiens
Source: miEAA, GO Annotations indirect mature

microRNAs (1):
- hsa-miR-7-5p
